tRNA 2'-phosphotransferase activity
Escherichia coli K-12, Gene Ontology annotations

Catalysis of the reaction: 2'-phospho-[ligated tRNA] + NAD+ = mature tRNA + ADP ribose 1'',2''-phosphate + nicotinamide + H2O. This reaction is the transfer of the splice junction 2-phosphate from ligated tRNA to NAD+ to produce ADP-ribose 1'-2' cyclic phosphate.

Identifier: GO:0000215
Parent terms: is a phosphotransferase activity, alcohol group as acceptor; is a catalytic activity, acting on a tRNA
Aspect: molecular function
Evidence codes: IBA biological aspect of ancestor

Genes annotated directly (1):
- kptA (RNA 2'-phosphotransferase): enables, IBA
